Organism: Rattus norvegicus
Source: Gene Ontology annotations
Aspect: biological process
Evidence codes: IBA biological aspect of ancestor; IEA electronic annotation; ISO sequence orthology; ISS sequence or structural similarity

Genes annotated directly (6):
- Kitlg (KIT ligand): acts upstream of or within, ISO
- Kat7 (lysine acetyltransferase 7): involved in, ISS; IEA; ISO
- Atxn1l (ataxin 1 like): acts upstream of or within, ISO
- Cxcl1 (C-X-C motif chemokine ligand 1): involved in, ISO
- Thpol1 (thrombopoietin like 1): acts upstream of or within, ISO | involved in, IBA
- N4bp2l2 (NEDD4 binding protein 2-like 2): involved in, ISO

GO term: positive regulation of hematopoietic stem cell proliferation
Any process that activates or increases the frequency, rate or extent of hematopoietic stem cell proliferation.
Identifier: GO:1902035
Synonyms: positive regulation of hemopoietic stem cell proliferation; up regulation of hematopoietic stem cell proliferation; up regulation of hemopoietic stem cell proliferation; up-regulation of hematopoietic stem cell proliferation; up-regulation of hemopoietic stem cell proliferation; upregulation of hematopoietic stem cell proliferation
Parent terms: is a regulation of hematopoietic stem cell proliferation; is a positive regulation of stem cell proliferation
Regulates: positively regulates hematopoietic stem cell proliferation
